Organism: Rattus norvegicus
Source: Rat Genome Database disease ontology annotations
Evidence codes: ISO sequence orthology; ISS sequence or structural similarity

Genes annotated directly (3):
- Csnk1d (casein kinase 1, delta): ISO from CTD
- Per2 (period circadian regulator 2): ISO from CTD; ISO from OMIM; ISO from ClinVar PMID:25741868; 1 more
- Per3 (period circadian regulator 3): ISO from CTD

Disease: advanced sleep phase syndrome 1
An advanced sleep phase syndrome that has material basis in heterozygous mutation in the PER2 gene on chromosome 2q37.
Identifier: DOID:0110011
Synonyms: familial advanced sleep phase syndrome 1; FASPS1; PER2-RELATED CONDITION
Parent terms: is a advanced sleep phase syndrome
